Organism: Homo sapiens
Source: miEAA, miRTarBase mature

microRNAs (114):
hsa-miR-3942-5p, hsa-miR-3146, hsa-miR-4632-5p, hsa-miR-130b-3p, hsa-miR-3150b-3p, hsa-let-7b-5p, hsa-miR-6775-3p, hsa-miR-1276, hsa-miR-1208, hsa-miR-4510, hsa-miR-6735-5p, hsa-miR-3143, hsa-miR-23a-3p, hsa-miR-10a-3p, hsa-miR-4719, hsa-miR-3675-3p, hsa-miR-548o-3p, hsa-miR-328-3p, hsa-miR-3529-3p, hsa-miR-6875-5p, hsa-miR-133a-3p, hsa-miR-656-3p, hsa-miR-130a-5p, hsa-miR-95-5p, hsa-miR-3129-3p,
hsa-miR-34a-3p, hsa-miR-129-5p, hsa-miR-335-3p, hsa-miR-6754-5p, hsa-miR-570-3p, hsa-miR-488-5p, hsa-miR-454-3p, hsa-miR-30a-3p, hsa-miR-3658, hsa-miR-219a-2-3p, hsa-miR-642b-5p, hsa-miR-27a-3p, hsa-miR-211-3p, hsa-miR-4328, hsa-miR-218-5p, hsa-miR-517-5p, hsa-miR-6127, hsa-miR-6834-5p, hsa-miR-4295, hsa-miR-27b-3p, hsa-miR-5583-5p, hsa-miR-135a-3p, hsa-miR-423-5p, hsa-miR-16-2-3p, hsa-miR-3127-5p,
hsa-miR-4784, hsa-miR-593-5p, hsa-miR-222-3p, hsa-miR-148b-3p, hsa-miR-7843-5p, hsa-miR-1247-5p, hsa-miR-187-5p, hsa-miR-543, hsa-miR-6760-5p, hsa-miR-152-3p, hsa-miR-5580-3p, hsa-miR-5094, hsa-miR-195-3p, hsa-miR-30e-3p, hsa-miR-513b-5p, hsa-miR-4704-3p, hsa-miR-6851-3p, hsa-miR-301b-3p, hsa-let-7c-5p, hsa-miR-221-3p, hsa-miR-7159-3p, hsa-miR-19b-3p, hsa-miR-301a-3p, hsa-miR-4436b-3p, hsa-miR-4703-5p,
hsa-miR-6504-3p, hsa-miR-130a-3p, hsa-miR-5586-3p, hsa-miR-153-5p, hsa-miR-6129, hsa-miR-5586-5p, hsa-miR-148a-3p, hsa-miR-548v, hsa-miR-1323, hsa-miR-30d-3p, hsa-miR-6878-5p, hsa-miR-539-5p, hsa-miR-4270, hsa-miR-23b-3p, hsa-miR-23c, hsa-miR-6130, hsa-miR-5692a, hsa-miR-216b-5p, hsa-miR-1291, hsa-miR-4482-3p, hsa-miR-6507-5p, hsa-miR-3126-5p, hsa-miR-138-1-3p, hsa-miR-6133, hsa-miR-4311,
hsa-miR-7845-5p, hsa-miR-3666, hsa-miR-551b-5p, hsa-miR-1229-3p, hsa-miR-877-3p, hsa-miR-4441, hsa-miR-633, hsa-miR-513a-5p, hsa-miR-759, hsa-miR-3120-3p, hsa-miR-1251-5p, hsa-let-7f-5p, hsa-miR-6879-5p, hsa-miR-583

microRNA set: ARL6IP1
